butanol dehydrogenase (NAD+) activity
Macaca mulatta, Gene Ontology annotations

Catalysis of the reaction: butan-1-ol + NAD+ = butanal + H+ + NADH.

Identifier: GO:1990362
Parent terms: is a alcohol dehydrogenase (NAD+) activity
Aspect: molecular function
Evidence codes: EXP inferred from experiment; IEA electronic annotation

Genes annotated directly (3):
- ADH1A2 (alcohol dehydrogenase 1A2 (class I), alpha polypeptide): enables, EXP PMID:1618764; IEA
- ADH1B (alcohol dehydrogenase 1B (class I), beta polypeptide): enables, IEA
- ADH5 (alcohol dehydrogenase 5 (class III), chi polypeptide): enables, IEA
